establishment of protein localization
Bos taurus, Gene Ontology annotations

The directed movement of a protein to a specific location.

Identifier: GO:0045184
Synonyms: establishment of protein localisation; protein positioning; protein recruitment
Parent terms: is a establishment of localization
Child terms with annotated genes: protein targeting (126); protein transport (500); establishment of protein localization to extracellular region (49); establishment of protein localization to juxtaparanode region of axon (1); establishment of protein localization to organelle (208); establishment of protein localization to membrane (169)
Aspect: biological process
Further genes annotated only to more specific terms: 627
Evidence codes: IBA biological aspect of ancestor; IEA electronic annotation; ISS sequence or structural similarity

Genes annotated directly (3):
- CEP55 (centrosomal protein 55): involved in, IBA; IEA
- AKAP3 (A-kinase anchoring protein 3): involved in, IEA; ISS
- WDPCP (WD repeat containing planar cell polarity effector): involved in, IBA

Genes annotated directly: involved in, IEA (17):
HINFP, KIF13A, IST1, FRMPD1, PHLDB2, MDM2, AP4E1, ELFN1, CHMP1B, ANK3, PRICKLE1, PLEKHA1, AP1M2, DLG4, PML, ELFN2, KIF13B
